Organism: Homo sapiens
Source: TISSUES (Jensen lab), knowledge channel; confidence from 1 to 5
Aspect: BrendaTissueOBO

Genes annotated directly (1):
- COL5A1 (collagen type V alpha 1 chain): confidence 4, UniProtKB-RC

Term: amniochorion
Pertaining to the amnion and chorion.
Identifier: BTO:0000064
Parent terms: is a fetal membrane
